Transcription factor: SCML4 (Scm polycomb group protein like 4)
Species: Homo sapiens
Database: ChEA3 tissue library, brain
Content: genes co-expressed with the factor in samples of this tissue

Co-expressed genes (300):
RP11-374M1.10, SLIT2, RP11-34H11.6, AL355480.3, IL9RP4, ONECUT3, RP11-1217F2.9, ISL1, MLLT3, AC107081.1, ONECUT2, STMN2, HMGN1P28, RP11-758G22.1, MLLT11, HOXC5, RP13-685P2.7, NEFM, ONECUT1, RNASEL, MAP1B, TMSB4XP1, SLC30A2, SPATA6L, C2orf81,
DAAM1, RP11-157L3.11, DCX, CIROZ, BRD7P6, RDH16, ELAVL4, OPRM1, TCF23, RUNX1T1, BAZ2B, TNFRSF9, AC090154.1, ACSM2A, DPYSL2, GRIK1, RP11-1017G21.3, RNF125, CSNK1A1, POTEC, TASL, PDE6A, AC016753.1, GLP1R, NECTIN4,
CPN2, ESRRG, SLC5A1, SULT1C5P, CELA3B, HOXA1, RBP1, KIR3DX1, RP11-310E22.6, ATP8B3, PHEX, LINC02898, NREP, CASP14, PRRG4, XKRYP4, XKRYP5, RP11-56P9.11, ACTG1P23, PCDHA4, RP11-358N4.6, AC024060.1, THRAP3, NIBAN3, ZNF286A,
DUOX2, ANKLE1, SPN, MTF2, SLFN12L, RP11-749H20.3, TUBA1A, ANKRD10, TMPRSS4, IARS2P1, RAP2C, MRPL9P1, CDH26, PTPN7, HS3ST5, SPAG4, LDHAL6CP, RP1-76C18.1, RP11-307A17.2, OR6C68, FCAR, CATSPERB, ADIPOR1P1, COTL1P1, NANOG,
RAET1K, AKR1C1, HTN1, NLRP13, FAM117B, TP53BP1, XKRY, LILRA2, TGFBR1, NELL1, C5AR2, GALR1, ITK, RP1-223H12.5, UGT2A2, CFAP107, PCDHA9, ADH4, PLPPR1, SPMIP5, RHEX, AF196972.4, ST8SIA6, PCED1CP, AP006285.1,
AP006285.2, MRLN, ZC2HC1A, ASB4, AC008072.1, AMD1P4, MEIOC, CTC-281F24.3, RP11-411B6.6, AKR1B15, AC004824.1, AC004824.2, SH2D6, GCSAML, CCDC60, ZNF774, LLNLF-187D8.1, GGT6, FMO5, HOXB5, RP11-153M7.3, GNAT3, RP11-15G8.1, TNFSF14, ZNF793,
MED6P1, CYP4F8, AC131263.1, BPIFC, CH17-38B12.4, ARHGAP28, ARHGAP15, TMSB4XP8, RP11-484L7.2, HSD17B2, XKRYP7, IFNA17, LYL1, ZNF716, XDH, CHRNB4, HTRA4, ASZ1, ZNF665, KHSRPP1, RP11-286N22.8, RP1-276J11.2, CRIPAK, TMEM236, AL645728.1,
DYNAP, OR5AN1, IRGQ, VNN3P, AL691477.1, NECTIN4-AS1, P2RX3, TMPRSS12, SEC14L6, OR52M1, MDM4, OR1AC1P, TDRD12, AC004076.7, INSL6, INSR, CST9, LBX1, CTB-31N19.2, PLIN5, MEFV, GUSBP1, KCNE1, TCAF2, HCAR1,
OLA1P3, PKD1L2, MEIS1, CD200, C1orf167, ZNF490, TRA2A, PRSS38, STMN1, RP11-74M13.4, STMND1, NYAP2, CTD-2521M24.13, OR5BS1, PSMB6, ALPK1, RP11-717A5.1, RPL21P135, IL15, PRDM14, TPH2, FGD5P1, FDFT1, KLRD1, KCNK6,
DEDD, CCDC38, OPRD1, ADGRE2, CTCFL, TECRL, RP11-149F8.4, DSG3, FABP5P4, RP11-96L14.8, CALHM4, C10orf95, HSD17B7P2, ANKRD20A19P, HELB, EYS, G6PC1, PTBP2, TMC2, IQCF3, F2RL3, TRAPPC2, DUX4L16, AKR1D1, SKAP2,
MNX1, HNF1B, LRRC74B, RP11-356K22.1, GEMIN8P3, SDR42E1, SULT2B1, SBNO1, PRDM7, CALM2, CCL28, MR1, TMEM154, HNF4A, TMEM33, NAT16, CHEK2P2, GCM1, ZNF286B, BCRP1, PARP15, ANO7L1, TNRC6B, UGT1A1, HERC2P8,
GLRA1, BCL10, AP002962.1, PTGIR, MTPAP, CLEC7A, RP5-1000K24.2, CTD-2554C21.2, USHBP1, DELEC1, HERC2P5, CD300LD, SAMD5, CSTL1, EFCAB3, PSMB5, SLC39A9, ZNF549, CCDC32, CTRC, P2RX4, ABO, AP5S1, IKZF3, SLC6A2
